Set: TG(24:0/18:3(6Z,9Z,12Z)/20:4(5Z,8Z,11Z,14Z))
Species: Homo sapiens
Database: Harmonizome dataset HMDB Metabolites of Enzymes
Link: http://www.hmdb.ca/metabolites/HMDB47402
Set type: metabolite
Association: protein-metabolite associations by manual literature curation
Measurement: association by literature curation

Genes (34):
- LIPG (lipase G, endothelial type)
- CPT1A (carnitine palmitoyltransferase 1A)
- APOE (apolipoprotein E)
- APOB (apolipoprotein B)
- LIPE (lipase E, hormone sensitive type)
- APOC3 (apolipoprotein C3)
- LPL (lipoprotein lipase)
- LIPF (lipase F, gastric type)
- PNPLA4 (patatin like domain 4, phospholipase and triacylglycerol lipase)
- CPT2 (carnitine palmitoyltransferase 2)
- CPT1B (carnitine palmitoyltransferase 1B)
- CEL (carboxyl ester lipase)
- CES1 (carboxylesterase 1)
- P4HB (prolyl 4-hydroxylase subunit beta)
- LIPC (lipase C, hepatic type)
- PNLIPRP1 (pancreatic lipase related protein 1)
- MGLL (monoglyceride lipase)
- APOA4 (apolipoprotein A4)
- PLB1 (phospholipase B1)
- MTTP (microsomal triglyceride transfer protein)
- DGAT1 (diacylglycerol O-acyltransferase 1)
- APOA1 (apolipoprotein A1)
- SLC27A1 (solute carrier family 27 member 1)
- PNLIPRP2 (pancreatic lipase related protein 2 (gene/pseudogene))
- DGAT2 (diacylglycerol O-acyltransferase 2)
- MOGAT1 (monoacylglycerol O-acyltransferase 1)
- MOGAT3 (monoacylglycerol O-acyltransferase 3)
- PNPLA3 (patatin like domain 3, 1-acylglycerol-3-phosphate O-acyltransferase)
- PNLIP (pancreatic lipase)
- CD36 (CD36 molecule (CD36 blood group))
- APOA5 (apolipoprotein A5)
- LIPA (lipase A, lysosomal acid type)
- CETP (cholesteryl ester transfer protein)
- MOGAT2 (monoacylglycerol O-acyltransferase 2)
